Organism: Candida albicans SC5314
Source: Candida Genome Database phenotype annotations

Genes whose perturbation gives this phenotype (1):
- AFT2 (Aft2p): null, homozygous diploid, classical genetics, ion-deficient conditions PMID:23626810

Phenotype: chemical compound excretion: decreased (iron cation)
Parent terms: is a chemical compound excretion: decreased
